Organism: Mus musculus (genes given as human orthologs)
Source: Harmonizome dataset Allen Brain Atlas Adult Mouse Brain Tissue Gene Expression Profiles
Set type: tissue
Association: gene-tissue associations by differential expression of gene across tissues
Measurement: gene expression by in situ hybridization

High expression (1112):
LGALS3, PHOSPHO2, PLEKHF2, EMG1, NMRK1, FAM181B, ACTL7B, CNGA2, C1GALT1, SMPD2, MYLK, ACRV1, TWSG1, NUTF2, DES, CHAD, RGS1, YTHDF2, JADE1, MUC13, NUPR1, LIN28B, MEPCE, NAPRT, CDC42EP5,
ME2, CLCC1, AQP7, SPTSSB, CAPN9, DCPH1, FTCD, VKORC1, FAM161B, TTLL12, ZNF593, RNASE4, TGS1, KERA, CCDC127, REPS2, ISL2, VPS16, TMEM79, MB, BET1, MAIP1, DAXX, ZNG1A, C4orf33,
CD180, ASB15, LRRC10, SLC7A5, CES4A, BEX4, CD320, CHTF18, DHPS, PLA2G15, CLRN3, MBL2, RAD51B, MST1, ZHX1, REEP3, CCL22, NYX, MYOC, OASL, CRIP3, ANXA13, HGD, AAAS, IL6R,
PITX2, HACL1, TMEM209, PELI2, USP1, PLEK2, CPN1, NFIL3, NXNL1, IL17RB, ZNF354A, EFCAB5, FAH, SARDH, ZDHHC4, TSLIG2, CMKLR2, H2AZ2, EMP3, JPH2, CD74, COL19A1, MKRN1, MAGEA11, RBP3,
LAIR1, P2RY10, ARF6, ARPC1B, RNASE2, SLC35F6, ALDH9A1, RFC4, BTN2A2, LRRN4CL, ART4, CYP39A1, SLC5A11, TMEM196, HMGCS2, PROM2, NOC2L, CST8, INO80C, SNCAIP, CKAP2L, INHBC, ANGPTL7, DNAJB8, PRDM9,
MEIOC, SERPING1, FBP1, CRYBG2, CINP, ENPP1, COX16, HPX, JAML, HYAL1, ASB9, FGF21, CD300E, TMC6, PILRA, CDC16, CREB3L3, ZFYVE19, VWA1, APOF, NT5C3A, EMC6, FBP2, DNAJC24, CEP41,
EMCN, GPT, BLOC1S6, RNASE10, CTNS, POLD2, TIFAB, AK3, CDK18, USB1, ALKBH3, RAB3IL1, MYBPC2, MND1, EXOSC3, RWDD4, MYOZ1, BEND5, UNG, AADAT, CPXM2, DPEP1, MFSD6L, G6PC1, DHRS7C,
DTD2, NFYC, ZBP1, RNF135, TMEM184B, LRIT1, ADRB2, CRP, CD79A, MPZL2, MTARC1, RAI14, HOOK1, MAPKAP1, SERP1, CDCA7, FBXO32, MYOF, CD200R1, NECAP2, HLA-DQA1, TREX1, C11orf86, BGN, ZNF711,
LDOC1, CYP2E1, RPS6KL1, BSPRY, GPA33, ADCYAP1, GAST, THUMPD1, RNF185, SLC17A2, GSTA3, ANXA1, LMF1, AKR1D1, CD86, PSMG2, TNK1, HHAT, USP16, CCDC182, CELA1, CYP3A5, RSU1, FGB, PNN,
PLA1A, ZNF518B, APPBP2, HIF1A, TXNRD2, RHEBL1, SLC6A3, FOXRED2, SELP, AKR1B10, FOXJ3, SERPINB8, PTS, TAAR5, CLIC6, PDK4, PDIA5, TRIM31, SUSD1, CHRDL1, ALPG, STAB1, APOC4, MMP12, EPHX3,
P3H1, TRMT6, ADPGK, TMPRSS11D, SLC28A2, OSBPL2, SLC5A2, COL4A1, VWA5A, MMP19, SASS6, LAD1, KRCC1, BCS1L, CENPN, ALKBH8, NUP155, KYAT1, GNB1L, TCL1A, GLMP, STMND1, DPH7, RLBP1, COL4A5,
FGL1, TMEM97, HDC, BDNF, BRD1, BRCA2, GHRHR, PNPLA2, MYCBPAP, BMP10, SKIDA1, ANGPTL3, GGT1, UCK2, OXLD1, FGFR4, TFAP2D, CHRM5, SLC26A6, TM9SF4, DNAAF6, FIBP, LIAS, ZNF395, PARVG,
LRCH1, SPATS2, C1QTNF6, PPCDC, PABPC4, SCN7A, GRHPR, CHRNB1, RWDD2B, POFUT3, RPS13, F3, TPMT, ESRP1, L2HGDH, RNF212, CSNK1E, ALDH1A2, CSHL1, PLSCR1, HADH, RAB7B, PANX3, RPP21, ENG,
MAST2, FCF1, CXCL13, ATG7, RIPPLY3, TEX12, MKNK1, FRG1, IGF2BP3, SFXN2, NR4A2, PLD1, RUFY2, POLR2H, CANT1, AFM, ADAMTS2, FREM2, WBP4, CIDEB, FXYD5, FASTKD4, PCDHA2, GK2, PPIH,
HCK, ITLN1, CASP9, AAR2, TNFRSF11B, BAIAP2L1, KCNH8, CETN3, IGSF6, PGM2, SMAD2, GET4, MPO, ZNF275, SCARA5, OR51T1, PACRGL, FABP5, CHD4, MGARP, UPK1B, DNA2, NHLH1, PSKH1, BRI3,
DPH6, MYL12B, COX7A2, C2orf80, SLC16A10, MAGEB1, DNASE2, GREM1, ORMDL3, SNX4, CENPQ, MANBA, KIN, ODF2L, RNF144A, METTL21A, NOP9, DAPK2, PDE6B, TRIB2, RTN4IP1, LAP3, ARHGAP6, MATN1, PDGFRB,
FOXS1, DENND10, GEMIN4, ALDH1L1, RBPMS2, ZNF618, MMP11, TRIM7, TGFB1I1, TMT1B, ARMCX3, ZPR1, LOC102723903, RAB38, C2orf42, SLAMF7, FMO1, ZNF276, TBC1D23, ABHD4, CCL2, SYPL2, OLFML3, TIMM50, PMS1,
BNIP2, PLEKHF1, ARG1, LPXN, SAA2-SAA4, CTSE, BTF3L4, ADAM28, FLII, SDS, ASPDH, VTN, RGS7, ANKRD49, PTGDS, NSMCE1, TAPBPL, TAPBP, SDSL, OR7A17, NUFIP1, AKT1, FCGRT, XXYLT1, DMRTB1,
CCNE2, ELL, TMEM144, USE1, BAIAP2L2, RAB30, HECA, MOGAT2, IGFBPL1, IGBP1, CP, RIPK3, ATP11B, CMC2, RSBN1L, EBF3, RNF40, EARS2, SPACA1, PLA2R1, DDI2, ZSWIM3, CALB1, PROC, JAG1,
NR2E3, TMEM106C, LIN9, ZNF658, FBXO43, TLR6, PELI1, CASTOR1, DEPDC1, PLEK, CWC15, WNT6, ANXA4, MS4A6A, MYPN, CD1D, TMEM140, BCAT2, NRP2, PEX11G, G3BP1, TSLIG1, PPM1D, WDR55, DPPA4,
MIOX, CPLX4, ZNF208, GNAS, MMP9, RBM11, CD7, HOXA10, CMTM8, USP29, ADM, CDH3, TBC1D12, MBD3L1, CD19, IL2RB, ETAA1, DCDC2, CFAP58, TWF2, NTM, TCF25, SLC25A24, LSM4, LTF,
IDO2, NIPSNAP3A, HVCN1, CARHSP1, DUSP13B, SCPEP1, FBLN5, SLC38A10, CYP4F12, ZG16, EVL, URI1, SYK, TMEM205, RAD51AP1, FOXA1, NCSTN, TRIM71, OSR1, LOC81691, CACUL1, TRIM27, GAS1, CORO1C, C19orf47,
PWP1, MRPL43, UGT2B28, CYP7A1, UGT1A4, C9orf152, C5AR2, FBLN1, ASB5, TOP3A, MRC1, MZT2A, DMTF1, FKBP9, NOX4, SLC6A12, TOX4, NAGS, CABP4, CDC14A, TMEM38B, TMPRSS7, ADH7, PTGS2, RNPEPL1,
USP50, MAMDC2, WEE2, RBBP8, CYB561D2, LGALS9B, LDB2, SMIM3, MS4A8, NKG7, EGF, OAZ1, ZFAND2A, CAV3, BTN1A1, IRGQ, BPIFA3, UBE2Q2, SKAP1, AMHR2, ARMC12, DGKB, NTSR1, CYP26A1, ELOVL3,
GTF2I, RAD51D, C1orf198, PLD2, SLC46A3, CD300C, CCDC158, CD81, CD96, LYPD8, BBC3, CHAF1A, TMA16, YDJC, MUC20, CISH, ANPEP, PRR5, OR5A1, UBL5, ATP1A2, TMPRSS11A, GFI1B, ZNF879, ENOX2,
FABP3, ZCCHC24, LOXL3, HGFAC, OR1Q1, FZD2, SLC2A8, TICAM1, USP21, AKAP10, OLFML1, TMEM161B, NR1H3, PLBD1, ECHDC1, MED28, SERINC1, HEATR6, FIBIN, DENND2C, CDX1, EPHB1, DPY19L2, LMBR1L, CDCA3,
TOP3B, TAP2, TBX6, F10, MAPKAPK5, SUSD3, BICRA, COL11A1, TRIM6-TRIM34, NEK5, SSBP1, BID, SIRT3, GPX7, ARID3A, SHE, SLC46A2, STX2, EDEM1, ACP2, FCRL5, DCK, SLCO1A2, GNPAT, NUP98,
SLC35B3, LTB4R, CSRNP1, ACSM4, SYCN, CXCL17, CDC73, DDIT4L, SCAMP4, CHIT1, IGF2, SCNM1, HSPA4, ZFP42, CST11, NUP58, NOXA1, IL22RA1, SETDB2, UBE2T, WDR6, COL9A1, CHPT1, ODF4, ARR3,
LRRC40, CLDN12, ZC3HAV1, MACROH2A2, RIDA, F2, PUDP, LMLN, YIPF7, EXOSC7, TRIML1, ADCY4, TMEM37, REXO2, HSD17B13, GGCX, IL13RA2, IL38, DENND4B, PLA2G2D, PABPC4L, A3GALT2, TMEM253, TDRD7, GPATCH2,
TRMT11, IGSF3, PLSCR4, C11orf24, FETUB, FANK1, HEMGN, SLAIN2, MTHFD2, ACAD10, RIC8A, PUM3, IFNLR1, DHX34, GFI1, MEOX1, CFAP300, CD84, CYP7B1, SULT1C3, SPATA9, TMEM176A, TAC1, RD3, PCBD1,
PDE6A, JMJD8, RPS27L, FKBP6, SLC25A21, PPP1R14D, CDKAL1, NDFIP1, MIB2, EMC3, EVA1A, RHBDF2, DHFR, PAICS, GTF2IRD1, AMZ1, EEF1E1, PUS7, TLCD4, COMMD3-BMI1, SPACA7, OR7C2, BARD1, XRCC4, SPACA3,
ZNF780B, GPN3, METTL18, CD93, D2HGDH, RYR3, ABHD5, ZSWIM1, IFITM3, TUBD1, MTBP, PLSCR3, CTH, PSMG1, MED7, PXMP4, IL2RG, HOXD10, BUB1, IFIT1B, ZC2HC1B, ZBTB5, TMCO4, NFKB2, DDX47,
GRAP2, CELA2A, HAUS4, MTSS2, CLU, AIF1L, CLDN8, DAPL1, ZNF622, GBP6, CTNNA3, UTP14C, SEC22A, RNF170, CFB, COL1A1, PPP4C, MYOCD, IL1RN, PCBD2, METRNL, MZT1, CCDC6, PARP9, RCAN1,
IMPA2, CARD19, CAPS2, MED27, SACK1D, ALDH18A1, OMP, ERI1, SLC1A4, CDK2AP1, CCDC81, RRH, TMEM45B, ZNF454, PRELP, MTIF2, CD248, ARRDC2, FOXL1, NAPEPLD, GJB5, LRG1, HOXB1, PRKCI, PUF60,
C19orf53, TRAM2, SAMHD1, STAT5B, EED, ABCC12, LETMD1, GYS1, PGLYRP1, TMEM89, GCGR, HIP1R, IPO4, TMEM63A, ACTL7A, PFDN2, SEC16A, SERPINB12, AP5Z1, LSM1, SLC39A7, FBXL8, MAPK9, FHL5, RCBTB2,
SLA2, SEC31B, ARSK, RPS24, PCGF1, TMEM145, ADAMTSL2, SGCE, ALDH2, DUOXA1, CD300LF, PHF1, ERG, CANX, GIGYF1, EIF4EBP1, SYNGR3, PLA2G2C, GBA1, WIPF2, EHHADH, ZNF558, GOLGA5, TMPRSS6, TBL3,
SPATA4, ANXA10, IL2RA, ABHD14B, HYAL4, RETN, MEX3A, VPS37C, ANKRD34A, SMTN, ARHGAP24, GHDC, CAPZA3, AIMP2, RAB13, TAOK2, ITIH1, FLYWCH2, RASSF7, NCF4, SLC6A11, RBM17, COP1, ARHGEF10L, RPL5,
ITGA10, FBLIM1, CFAP418, ZFP36, SLC2A4, CENPF, NUP42, ZNF410, CDC25C, RUBCNL, MICALL2, PHLDA1, ERLIN2, HMG20B, INSL5, SPRTN, MTMR10, NUDCD2, LANCL1, SYTL4, SLC7A6OS, BCKDK, KLHDC3, RAB44, TFB1M,
CCN4, QPCT, TNFRSF17, FASLG, MMP3, NRSN1, UPF1, AARSD1, TAS2R40, FBXW4, ZC3HC1, SYNGR2, VHL, TEX11, SLC26A1, ECH1, KIF24, TIGD3, FAM76B, TCF19, SGSM1, ATAD5, SLIT2, TMEM207, ZC3H8,
CHCHD5, TMC3, C1QTNF2, CD247, POGLUT2, SLC16A12, ANO9, KPNA7, SLC23A2, WSB1, AIRE, HAUS8, GSK3B, COL1A2, LAMB2, LSM2, PI4KA, CCNB2, BORA, FGFBP3, TMEM14C, COMMD8, TSPAN32, CPXM1, SPMIP8,
MAFG, TRIB3, TEKT4, ZNF2, NDST2, NCAPG2, RPL8, GRHL1, DENND2B, MAP3K21, PTRH2, FOXO1, MAGT1, EML6, BIRC5, F13B, NSG2, HOOK3, RPS10, GTF2H1, TMUB1, SLAMF9, GLYCTK, SLC12A5, DYDC1,
CPNE1, APOC2, TRAPPC5, SAT2, SLC25A35, SLC25A32, PABPC5, P3H4, GIN1, CMBL, AEBP2, ADAMTSL5, TAS2R60, CALHM2, ZFR, CPLANE1, DEGS2, TWIST2, ACTN2, KIF22, TMTC4, P2RY1, EBP, CLN3, BOK,
DNASE1, CDK20, DNAAF2, NAGA, CLSTN2, HACD1, PLA2G4B, DCAF11, RHOJ, CNPY4, CLDN7, MBD6, CCDC71L, IGF2BP1, PSMD10, PLCD1, PPOX, GPR4, PHOX2A, SECISBP2, TMIE, FMOD, NAT2, PER3, GYS2,
EPO, C14orf119, FAF2, PTGIS, KMO, BMP15, ACTR5, PKD1L1, MICU2, C19orf25, HSP90AB1, BSX, CD3E, DEPDC7, KLK3, RABL3, TLR2, LYSMD3, C1orf146, MARCHF1, ASF1B, VIL1, ARL6, TNRC6A, MAPK1IP1L,
COL5A2, NKAIN4, MORC4, GOLT1B, DNAAF11, CENPI, GABRG2, NRROS, NEUROG2, MFAP2, SLC4A1, OSGIN1

Low expression (493):
UFD1, ZNF800, CSAD, LRP12, POLR1H, HSF1, SKP2, HKDC1, SLC22A14, PRDM15, CES5A, POFUT4, PLEKHG4, MED20, DYNC2I1, TRIM11, CFAP184, JMJD6, HOMER3, PDCD2L, PLCXD3, POLD3, PRR3, SHC4, TENT4A,
DGKI, FGFR1OP2, ASXL1, TOPORS, LDAH, TRMT61A, ITGB1BP2, STAC, WDR64, NIT1, CELSR2, TBC1D2, HS3ST2, CDKN2A, LRRIQ1, ZNF316, MAFB, ANGPTL4, DPF3, OAZ3, CCDC121, TCTN2, ANKRD13C, JAGN1, MDFIC,
NLRP4, PIGM, NPM3, PKP2, PRR29, NDUFA8, MDH1B, PIGW, ARID5B, SKA1, GPR141, CD8A, JMJD1C, LMNB1, DNAH5, ABCC5, PTRH1, EIF3H, WDFY2, ADCY1, SPRED2, NUP214, PRPF39, MPHOSPH10, FYCO1,
CKLF, RRP9, RALGPS1, CIC, R3HCC1L, CFAP53, BARX1, MGAT4A, TMED9, GNPTAB, PRDM10, GKN2, SLC29A2, EPC1, GAL3ST3, CD6, CUL9, ORMDL2, TDP2, OPN4, ABTB1, PCCB, PRKCQ, RPF1, VPS26C,
MNAT1, ASPRV1, UXS1, KRT75, MIP, CCDC126, MYDGF, TMEM167B, BTBD2, TWIST1, AFG1L, SLC45A4, BRSK2, KHNYN, TICAM2, PRSS46P, CACNA2D4, HIVEP3, LMTK2, PIGX, SAFB2, NUP188, RUNX1T1, CFAP96, TNFRSF13B,
PLPBP, ALOXE3, STC1, URB1, MFAP3L, ADGRG7, ATP13A1, GAB3, KATNIP, YBX2, WBP11, NAA30, RNF20, SLC17A7, OIT3, NASP, PCDHGB7, PLEKHS1, TMEM215, TYW1, CFAP221, ULK1, RP2, CPNE4, FKTN,
TPRG1, HPS1, EMC10, MSRB1, ZNF804A, DDA1, MRPL44, RHOBTB1, C19orf18, NEK7, CCDC88A, RFT1, GALR3, TXK, DPP8, CNOT7, SUPT4H1, COG4, TMEM86B, SIAH1, CABCOCO1, C18orf54, ZNF354C, CCDC191, SUMO3,
PDS5A, PLEKHM2, ADCY9, UBE2E1, SYNCRIP, OCIAD2, TMEM102, DNTTIP1, SOWAHD, CHST2, CEP126, YWHAZ, CAMTA2, BMP2K, ROBO3, KLF12, CC2D1B, SYVN1, TP73, PIK3C2A, PSMA8, CBL, FSTL4, PGBD1, NPLOC4,
PPARGC1B, ZDHHC21, ABCG1, WDR13, UNC50, ARL4D, SALL2, GTPBP3, ISG20L2, TMEM41A, PRADC1, HIRA, IER5L, ABRAXAS1, CEP192, IDE, DSC1, ZIC3, DIXDC1, DPY30, LYPD6, SMC3, DPP3, MARCHF9, CFAP52,
TTLL1, TNPO2, FAM13C, COX20, ADRM1, CUEDC1, UBR1, RNF4, LIN28A, PDE10A, WNK4, DPM1, NADK, IFT88, CREBBP, ZNF775, SFMBT1, PCGF5, CENPL, DCBLD2, VTI1A, POR, PWWP2B, FBXO36, MAP3K14,
COPS8, KRT79, ENTREP2, PPT1, PSME2, AP1S2, BLTP1, GPATCH1, TBC1D30, ZNF668, GOLGA1, ZDHHC8, BMP3, PLCB1, FOLR1, ZNF367, KPNA4, PSME4, REV3L, RRM2, UVRAG, IL17A, AMN1, SELENBP1, TRIM29,
RNASEH2B, GPKOW, POLD4, ZFP62, JAZF1, PBX2, R3HDM4, LGI1, DGKD, ASAH2, ANKRD17, WDR59, TRIM9, HILPDA, CHPF, SLC25A26, PRR32, GEMIN8, MYF5, PAQR9, MECOM, CEMIP2, KPNA1, KLHL41, PLPP7,
IFNGR1, ZBTB17, VIRMA, TRPV2, NPTX1, POLG, TFAP2A, JAK1, EDEM3, DDHD2, TNRC18, SNIP1, HIF1AN, THYN1, METTL1, CPT1C, DLX4, FOXK1, LPAR2, LAPTM4B, EIF5B, TRAPPC8, SYN3, EHD3, DNAI1,
SGCB, RLF, CNFN, SLC60A1, CCR5, DDIT4, FAM111A, KCNJ4, ACVR1B, SPINDOC, CRIM1, PDCD10, OPRD1, PNPT1, BOD1L1, TOMM70, PIWIL2, CALHM6, SPIN4, TPCN1, LCN6, SPSB2, FBXW7, ZNF585A, FBXO16,
MRPL57, ANKMY2, TMEM80, PIN4, PRRT3, VARS2, COQ9, CTSG, LRRN4, SEC23IP, UHRF2, RTN4R, GMPPA, WDR82, H2AJ, SKA2, GRAMD1B, SFR1, SCFD1, PARP1, KAT14, PHIP, BICDL1, TOGARAM1, SYCP3,
CDK8, PCDHA13, CHP2, ADGRL1, THOP1, ZNF706, FPGT, APEX1, PTPN4, UPK1A, TRMT44, NET1, SORBS1, PRAG1, MYRIP, WDR17, DMRTC2, DMXL1, MMP24, WASHC5, DNAJB7, SELENOI, PRKAG1, MGA, ARFGEF3,
ATP2B1, MTDH, C3orf18, TCEANC2, GSKIP, ZMYM4, NEK3, MSL2, ORC2, TNMD, NUDT7, MEFV, ANGEL1, DCST1, UNC13D, FBXL15, FAR2, SRSF7, PYROXD2, MFSD8, AKTIP, GOPC, PARP2, NCAPD2, WASF2,
PSMD12, SCYL3, SPIRE1, RNFT2, NDUFB6, NSUN7, IRF2BPL, ZDHHC7, CSNK1G1, POLE4, ERC1, KRT80, TMEM232, ZNF799, STARD3, MCM7, CFAP44, ODAD3, IMPA1, MSANTD4, SLC26A9, EFNB1, TRIO, SRSF9, SCUBE2,
NQO1, AP4S1, SLC38A9, LGALSL, KCTD2, SF3A3, KIF21B, TMEM114, TM9SF3, CLDN23, FEZF2, GPN1, SLC12A9, AKR1E2, TSEN54, SNRNP48, DCAF15, SAMD7, METTL3, CAMKMT, ABHD6, PREB, MECR, KLHDC1, CCT5,
DSTYK, TIMM44, OCM, EMC7, SEMA6B, LRRFIP1, WDR7, STIM2, G2E3, OSBPL6, CEP20, USF3, OAS3, CTTN, FCGR1A, RIPOR1, TUT7, CHRNA10

Gene set: intermediate stratum of RMa
